# somatic diversification of immunoglobulins

Organism: Rattus norvegicus
Source: Gene Ontology annotations
Aspect: biological process
Evidence codes: IEA electronic annotation; ISO sequence orthology

The somatic process that results in the generation of sequence diversity of immunoglobulins.

Genes annotated directly (3):
- Ctnnbl1 (catenin, beta like 1): involved in, ISO
- Aicda (activation-induced cytidine deaminase): involved in, IEA; ISO
- Polb (DNA polymerase beta): acts upstream of or within, ISO

Further genes annotated to more specific terms (39):
Batf, Ccr6, Cd40lg, Cyren, Ercc1, Exo1, Exosc3, Exosc6, Foxp1, Hmces, Hspd1, Lig4, Mcm3ap, Mlh1, Msh2, Msh3, Msh6, Nbn, Ncaph, Nfkbiz, Nhej1, Nuggc, Pcyt1a, Pms2, Polm,
Polq, Prkdc, Rev1, Rnf168, Rnf8, Samhd1, Sanbr, Smc2, Smc4, Swap70, Tcf3, Ung, Xrcc4, Yy1

Identifier: GO:0016445
Synonyms: somatic diversification of antibodies
Parent terms: is a somatic diversification of immune receptors; part of immunoglobulin production
Child terms with annotated genes: somatic diversification of immunoglobulins involved in immune response (22); somatic hypermutation of immunoglobulin genes (15); somatic recombination of immunoglobulin gene segments (34)
